# P-TEFb complex binding (GO:0106140)

Organism: Homo sapiens
Source: miEAA, GO Annotations indirect mature

microRNAs (80):
- hsa-miR-522-5p
- hsa-miR-223-3p
- hsa-miR-545-5p
- hsa-miR-4531
- hsa-miR-548z
- hsa-miR-320a-3p
- hsa-miR-548bb-3p
- hsa-miR-520c-5p
- hsa-miR-518e-5p
- hsa-miR-623
- hsa-miR-4697-3p
- hsa-miR-485-5p
- hsa-miR-8065
- hsa-miR-1306-5p
- hsa-miR-6507-3p
- hsa-miR-362-3p
- hsa-miR-557
- hsa-miR-484
- hsa-miR-222-3p
- hsa-miR-6884-5p
- hsa-miR-6838-3p
- hsa-miR-526a-5p
- hsa-miR-518d-5p
- hsa-miR-324-3p
- hsa-miR-329-3p
- hsa-miR-203a-3p
- hsa-miR-6731-3p
- hsa-miR-507
- hsa-miR-17-5p
- hsa-miR-3188
- hsa-miR-8485
- hsa-miR-519c-5p
- hsa-miR-544a
- hsa-miR-5093
- hsa-miR-1260b
- hsa-miR-6832-3p
- hsa-miR-4495
- hsa-miR-548h-3p
- hsa-miR-5703
- hsa-miR-1252-3p
- hsa-miR-3680-3p
- hsa-miR-204-5p
- hsa-miR-3613-3p
- hsa-miR-411-3p
- hsa-miR-450b-5p
- hsa-miR-211-5p
- hsa-miR-519a-5p
- hsa-miR-4777-5p
- hsa-miR-3975
- hsa-miR-17-3p
- hsa-miR-495-3p
- hsa-miR-2110
- hsa-miR-380-3p
- hsa-miR-523-5p
- hsa-miR-379-3p
- hsa-miR-6508-5p
- hsa-miR-3938
- hsa-miR-7-2-3p
- hsa-miR-4434
- hsa-miR-548av-3p
- hsa-miR-4755-5p
- hsa-miR-877-3p
- hsa-miR-548d-3p
- hsa-miR-518f-5p
- hsa-miR-455-3p
- hsa-miR-20a-5p
- hsa-miR-548ac
- hsa-miR-92a-3p
- hsa-miR-519b-5p
- hsa-miR-1228-3p
- hsa-miR-26b-5p
- hsa-miR-4694-3p
- hsa-miR-503-5p
- hsa-miR-5688
- hsa-miR-4516
- hsa-miR-374b-5p
- hsa-miR-8067
- hsa-miR-5006-3p
- hsa-miR-7-1-3p
- hsa-miR-2467-5p
